Organism: Homo sapiens
Source: Rat Genome Database disease ontology annotations
Evidence codes: EXP inferred from experiment; HEP high-throughput expression pattern; IAGP association of genotype and phenotype; IDA direct assay; IEP expression pattern; ISO sequence orthology; TAS traceable author statement

Genes annotated directly (48):
- BHMT (betaine--homocysteine S-methyltransferase): susceptibility, IAGP PMID:37203835
- CAT (catalase): EXP from CTD PMID:2510358
- CCL2 (C-C motif chemokine ligand 2): ISO PMID:16814320
- CCN2 (cellular communication network factor 2): ISO PMID:19602618
- COL4A1 (collagen type IV alpha 1 chain): IAGP from ClinVar PMID:25741868
- CX3CL1 (C-X3-C motif chemokine ligand 1): treatment, ISO PMID:23578461
- CX3CR1 (C-X3-C motif chemokine receptor 1): treatment, ISO PMID:23578461
- DAB2IP (DAB2 interacting protein): EXP from CTD PMID:20622881; IAGP PMID:20622881
- DNASE1L3 (deoxyribonuclease 1L3): IAGP from ClinVar PMID:25741868
- EDN1 (endothelin 1): severity, ISO PMID:20559433
- EIF2S3 (eukaryotic translation initiation factor 2 subunit gamma): IAGP from ClinVar PMID:25741868
- EPO (erythropoietin): EXP from CTD PMID:12670338
- F13A1 (coagulation factor XIII A chain): IDA PMID:12958612
- F2 (coagulation factor II, thrombin): IAGP from ClinVar PMID:25741868 | susceptibility, IAGP PMID:25316662
- F3 (coagulation factor III, tissue factor): ISO PMID:27542118
- F5 (coagulation factor V): IAGP PMID:14996674; IAGP from ClinVar PMID:25741868
- FGA (fibrinogen alpha chain): EXP from CTD PMID:10910940; IAGP from ClinVar PMID:25741868; ISO PMID:22014850
- FGB (fibrinogen beta chain): ISO PMID:22014850
- FGG (fibrinogen gamma chain): ISO PMID:22014850
- FTO (FTO alpha-ketoglutarate dependent dioxygenase): IAGP PMID:25161014
- GC (GC vitamin D binding protein): ISO PMID:17203959
- HP (haptoglobin): IEP PMID:19566548; ISO PMID:17203959; ISO PMID:19943874; 1 more
- HRG (histidine rich glycoprotein): IAGP from ClinVar PMID:25741868
- HTR4 (5-hydroxytryptamine receptor 4): HEP PMID:25785024
- KCNA1 (potassium voltage-gated channel subfamily A member 1): IAGP from ClinVar PMID:28492532
- KLKB1 (kallikrein B1): EXP from CTD PMID:25339356
- MERTK (MER proto-oncogene, tyrosine kinase): EXP from CTD PMID:19028587; ISO PMID:15130911
- MFN2 (mitofusin 2): IAGP from ClinVar PMID:25741868
- MMP2 (matrix metallopeptidase 2): ISO PMID:16304337
- MMP9 (matrix metallopeptidase 9): ISO PMID:16304337
- MTHFR (methylenetetrahydrofolate reductase): EXP from CTD PMID:19123085
- MYBPC3 (myosin binding protein C3): IAGP from ClinVar PMID:22958901
- NOS3 (nitric oxide synthase 3): ISO PMID:17219957
- NPPB (natriuretic peptide B): disease progression, IEP PMID:23562569
- PLAT (plasminogen activator, tissue type): EXP from CTD PMID:1899825
- PLAU (plasminogen activator, urokinase): EXP from CTD PMID:1098216
- PROC (protein C, inactivator of coagulation factors Va and VIIIa): IAGP from ClinVar PMID:1347608; IAGP from ClinVar PMID:17152060; IAGP from ClinVar PMID:1868249; 3 more
- PROS1 (protein S): IAGP from ClinVar PMID:10613647; IAGP from ClinVar PMID:11776305; IAGP from ClinVar PMID:25637381; 2 more
- SELENON (selenoprotein N): IAGP from ClinVar PMID:12192640; IAGP from ClinVar PMID:17576681; IAGP from ClinVar PMID:25741868
- SERPINC1 (serpin family C member 1): IAGP from ClinVar; IAGP from ClinVar PMID:25741868
- SERPINE1 (serpin family E member 1): IAGP from ClinVar
- SERPINF2 (serpin family F member 2): severity, ISO PMID:12911586
- SPTLC1 (serine palmitoyltransferase long chain base subunit 1): IAGP from ClinVar PMID:11242114
- TBXA2R (thromboxane A2 receptor): EXP from CTD PMID:7740511
- TBXAS1 (thromboxane A synthase 1): ISO PMID:12639842
- THBD (thrombomodulin): EXP from CTD PMID:7811989
- VCAM1 (vascular cell adhesion molecule 1): ISO PMID:19915157
- XDH (xanthine dehydrogenase): EXP from CTD PMID:2510358

Shown not to apply (1):
- F2 : no association, IAGP PMID:25316662

Further genes annotated to more specific terms (3):
CFTR HLA-DPB1 SMARCAL1

Disease: pulmonary embolism
An artery disease characterized by a blockage of the main artery of the lung or one of its branches by a substance that has travelled from elsewhere in the body, e.g. a blood clot.
Identifier: DOID:9477
Synonyms: pulmonary artery embolism; pulmonary embolisms; pulmonary embolus; pulmonary thromboembolism; pulmonary thromboembolisms
Parent terms: is a pulmonary artery disease; is a Embolism
Child terms with annotated genes: Schimke immuno-osseous dysplasia (1); pulmonary embolism and infarction (1); Pulmonary Hypertension, Chronic Thromboembolic, without Deep Vein Thrombosis (1)
